regulation of response to DNA damage checkpoint signaling
Bos taurus, Gene Ontology annotations

Any process that modulates the frequency, rate or extent of response to DNA damage checkpoint signaling.

Identifier: GO:1902153
Synonyms: regulation of DNA damage checkpoint effector process; regulation of response to signal involved in DNA damage checkpoint
Parent terms: is a regulation of response to DNA integrity checkpoint signaling
Regulates: regulates response to DNA damage checkpoint signaling
Aspect: biological process
Evidence codes: ISS sequence or structural similarity

Genes annotated directly (1):
- TIGAR (TP53 induced glycolysis regulatory phosphatase): involved in, ISS
